Organism: Homo sapiens
Source: ChEA3 tissue library, circulatory
Content: genes co-expressed with the factor in samples of this tissue

Co-expressed genes (300):
TMEM190, PRRT1, GLIS1, SOWAHD, SLC1A5, PC, GGT7, ITM2C, TCF21, ATP6V1B1, PMM1, RCOR2, SLC6A9, FZD2, GSTM4, PTGER1, QSOX1, EPS8L2, AVPI1, CHAC1, FGFR4, PRRX2, FBLN5, AZIN2, FIBIN,
PODNL1, NUMBL, CCDC74B, COL1A1, RSPO1, TEAD3, CDX1, SMARCD3, KCTD11, RAB34, TADA3, SMIM43, AMBP, PCK2, CALY, ATF5, ASNS, PCOLCE, SOCS1, PGM5P4, TMEM198, AIFM2, GLI2, TM6SF2, PDLIM2,
NRSN2, GS1-259H13.13, SNX21, PHGDH, ARFGAP1, SH3BP1, MFAP4, INAFM1, MASP1, LRRC23, JDP2, OSR2, HBBP1, CIMAP1C, TBC1D10A, ADGRB2, VSIR, MACROH2A2, ODAD4, HBE1, ELANE, LTBP4, SLC7A5, GMPPA, FZD7,
RARG, CBX8, RASL11A, SLITRK6, SYDE1, INHBE, PIK3R2, HR, TWIST2, OR7E47P, GCK, NKX6-1, SST, KCNG2, SGCZ, SEMA3B, SSH3, SDC3, MMP23A, TTC7A, MXRA8, C1orf122, STAC3, SIX5, PCBP4,
YARS1, GSTM5, JOSD2, HSF4, BCL3, TRBV7-9, PYCR1, LARP6, RNF112, FBLN1, TSKU, MLF2, EMILIN1, AC104389.2, VWA1, THPO, EPHB3, FTLP16, APLP1, YBEY, NCKIPSD, MAPRE3, VAX2, PPDPF, PIGT,
IQSEC3, CTIF, JAKMIP3, MMP23B, AKT2, CILP2, TLCD1, A4GNT, RP11-2G1.2, ROGDI, HMBS, RP11-399D15.1, ADAMTS8, MARS1, HDDC2, MRTFA, SV2A, MANBAL, ZSCAN12P1, IQSEC2, MRGPRF, PUDPP1, NENF, ASS1P6, BDKRB2,
MTCYBP16, BRSK1, GALNS, TSSK6, CREB3L1, ZNF239, RP11-114M1.3, POLR3H, PRDX5, SLC35H1, ADM2, EFEMP2, PF4V1, SMPDL3A, NTF4, NT5C, CARS1, LRRC42, NBPF3, TMEM8B, CYBA, ADAM33, COL16A1, CACNG7, ORMDL3,
LHPP, BET1L, ARHGEF25, C10orf105, SWI5, PXK, C22orf46P, SELENOM, CCDC9, CH17-13I23.2, VAMP1, MAPK15, CCDC74A, HAPLN4, ALDH1L2, ADH1A, FAAP20, GARS1, AC006987.4, DNPEP, SDC4, SERINC2, C1QTNF9B, TFE3, SLC26A10P,
SLC38A4, PLXNB2, GPC1, NECAB3, DNAJC22, SMIM10L2B, TSHZ3, RIPOR3, APOM, PITPNM1, ERBB2, CCS, CCDC184, INHBC, ZNF703, FAM168A, PIANP, ATG13, PRR16, MRC2, MORN4, RNF187, INHA, DLG5, UNC5B,
IGFBP4, VASN, RP11-763B22.3, MFF, PSAT1, FKBP11, MTFR1L, LOXL1, ASIC1, NAALADL1, SHBG, RAB7B, CALML6, HS6ST1, DENND2B, TESK1, SORBS3, GNG5P1, ABHD14B, MID1IP1, KNDC1, COPS7A, FKBP10, TOR3A, TMEM9,
LCE2B, B3GNT9, DEPDC7, ADAMTSL5, TGFBR3L, TRPA1, LAYN, MEIS3, RTL8C, TMEM200B, TMEM268, TRIM11, C3orf18, SRF, ARHGAP1, TRBV5-8, PRAF2, CDKN2A, RP11-48O20.5, NXPH4, CDK20, DIPK1A, COQ8B, WDR45, CYGB,
BCL9L, CUEDC1, ABTB1, SERPINF1, RUSC2, MICAL1, ANKRD13C-DT, UPK2, LRRC8E, GLI4, TSKS, F10, DACT1, RP11-168A11.4, ACOX2, SCML2P1, DCN, TUFT1, GPT2, LGALS3BP, VPS25, ALG3, C1QTNF12, SRA1, SAMD11

Transcription factor: GLI1 (GLI family zinc finger 1)
